# N-acylneuraminate cytidylyltransferase activity

Organism: Danio rerio
Source: Gene Ontology annotations
Aspect: molecular function
Evidence codes: IBA biological aspect of ancestor; IDA direct assay; IEA electronic annotation

Catalysis of the reaction: CTP + N-acylneuraminate = diphosphate + CMP-N-acylneuraminate.

Genes annotated directly (2):
- cmasa (cytidine monophosphate N-acetylneuraminic acid synthetase a): enables, IDA PMID:22351762; IEA; IBA
- cmasb (cytidine monophosphate N-acetylneuraminic acid synthetase b): enables, IDA PMID:22351762; IEA; IBA

Identifier: GO:0008781
Synonyms: CTP:N-acylneuraminate cytidylyltransferase activity
Parent terms: is a cytidylyltransferase activity
